DisGeNET Gene-Disease Associations
Organism: Homo sapiens
Source: Harmonizome
Gene-disease associations sourced from curated repositories, GWAS catalogues, animal models and the scientific literature

HLA-C, HLA-DRB1 (Inflammatory Arthritis)
GPT (Ischemic Hepatitis)
SLC11A1 (Buruli Ulcer, Susceptibility To)
SDHAF1 (Vascular Dementia, Acute Onset)
PTPRC (Hepatitis C Virus, Susceptibility To)
PAX7 (Inflammatory Leiomyosarcoma)
ENGASE, NGLY1, PGM1 (Ngly1 Deficiency)
CFH, HLA-DRB1, HMGB1, PLXNA2, SMUG1 (Ocular Sarcoidosis)
ACVR2B, CFC1, CFC1B (Isomerism Of Atrial Appendages)
BMI1, SMARCA4 (Acute Rheumatic Heart Disease)
COL7A1 (Localized Recessive Dystrophic Epidermolysis Bullosa)
CDK4, EED, MDM2, SMUG1 (Adult Extraskeletal Osteosarcoma)
HBB (Beta-Plus-Thalassemia, Dominant)
TTR (Presbyopia)
BPNT2, CANT1, TGDS (Catel Manzke Syndrome)
ACE, REN (Post Transplant Erythrocytosis)
AKT1, AR, DICER1, FOXL2, HSD17B1, KMT2D (Sertoli-Leydig Cell Tumor Of Intermediate Differentiation)
JAK2, MPL, THPO (Inherited Predisposition To Essential Thrombocythemia)
MMP2 (Apical Myocardial Infarction)
BGN, ESR1, MYD88, TICAM1, TRIM69 (Perimyocarditis)
HP (Cerebral Salt-Wasting Syndrome)
TP53 (Occupational Cancer Of Skin)
ACTB (Pigmented Hairy Epidermal Nevus)
IGF2 (Non-Involuting Congenital Hemangioma)
CFTR, CYP1A2, TP53 (Distal Ileal Obstruction Syndrome)
AVP, DGUOK, NOS3, VEGFA (Cruveilhier-Baumgarten Syndrome)
GPT2, HNF4A, RNASE13, SOSTDC1 (Onchocerciasis, Ocular)
RBBP8 (Microcephaly-Digital Anomalies Syndrome)
VKORC1 (Vitamin K Deficiency Bleeding)
NOS1, NOS2 (Adult Mixed Glioma)
